oxidoreductase activity, acting on CH-OH group of donors
Gallus gallus, Gene Ontology annotations

Catalysis of an oxidation-reduction (redox) reaction in which a CH-OH group act as a hydrogen or electron donor and reduces a hydrogen or electron acceptor.

Identifier: GO:0016614
Parent terms: is a oxidoreductase activity
Child terms with annotated genes: glucose dehydrogenase activity (2); lactate dehydrogenase activity (4); choline dehydrogenase activity (1); malate dehydrogenase activity (6); oxidoreductase activity, acting on the CH-OH group of donors, NAD or NADP as acceptor (101); oxidoreductase activity, acting on the CH-OH group of donors, cytochrome as acceptor (1); oxidoreductase activity, acting on the CH-OH group of donors, oxygen as acceptor (4); oxidoreductase activity, acting on the CH-OH group of donors, quinone or similar compound as acceptor (1); (2R)-oxo-acid reductase activity (1); (S)-2-hydroxyglutarate dehydrogenase activity (2); hydroxyacid-oxoacid transhydrogenase activity (1); (R)-2-hydroxyglutarate dehydrogenase activity (1)
Aspect: molecular function
Evidence codes: IEA electronic annotation

Genes annotated directly: enables, IEA (5):
CHDH H6PD HSD17B12 HSD17B3 L2HGDH

Further genes annotated to more specific terms (104):
- A0A8V0Y4H3
- A0A8V0ZWZ7
- ADH1C (alcohol dehydrogenase 1C (class I), gamma polypeptide)
- ADH6 (alcohol dehydrogenase 6 (class V))
- ADHFE1 (alcohol dehydrogenase, iron containing 1)
- AKR1A1 (aldo-keto reductase family 1 member A1)
- AKR1B1 (aldo-keto reductase family 1, member B10 (aldose reductase))
- AKR1B10 (aldo-keto reductase family 1 member B10)
- AKR1E2 (aldo-keto reductase family 1 member E2)
- AKR7A2 (aldo-keto reductase family 7, member A2 (aflatoxin aldehyde reductase))
- ALDH1A2 (aldehyde dehydrogenase 1 family member A2)
- ALDH3A2 (aldehyde dehydrogenase 3 family member A2)
- BDH1
- BDH1A (3-hydroxybutyrate dehydrogenase 1A)
- BDH2 (3-hydroxybutyrate dehydrogenase 2)
- CBR3 (carbonyl reductase 3)
- CBR4 (carbonyl reductase 4)
- CRYL1 (crystallin lambda 1)
- CTBP1 (C-terminal binding protein 1)
- CTBP2 (C-terminal binding protein 2)
- CTBPL (C-terminal binding protein like)
- D2HGDH (D-2-hydroxyglutarate dehydrogenase)
- DCXR (dicarbonyl and L-xylulose reductase)
- DHDH (dihydrodiol dehydrogenase)
- DHRS11 (dehydrogenase/reductase 11)
- DHRS3 (dehydrogenase/reductase 3)
- DHRS4 (dehydrogenase/reductase 4)
- DHRS7 (dehydrogenase/reductase 7)
- DHRS7B (dehydrogenase/reductase 7B)
- DHRS7C (dehydrogenase/reductase (SDR family) member 7C)
- EHHADH (enoyl-CoA hydratase and 3-hydroxyacyl CoA dehydrogenase)
- FASN (fatty acid synthase)
- GFUS (GDP-L-fucose synthase)
- GPD1 (glycerol-3-phosphate dehydrogenase 1)
- GPD1L (glycerol-3-phosphate dehydrogenase 1 like)
- GPD1L2 (glycerol-3-phosphate dehydrogenase 1)
- GPD2 (glycerol-3-phosphate dehydrogenase 2)
- GRHPR (glyoxylate and hydroxypyruvate reductase)
- HADH (hydroxyacyl-CoA dehydrogenase)
- HADHA (hydroxyacyl-CoA dehydrogenase/3-ketoacyl-CoA thiolase/enoyl-CoA hydratase (trifunctional protein), alpha subunit)
- HAO1 (hydroxyacid oxidase 1)
- HAO2 (hydroxyacid oxidase 2)
- HIBADH (3-hydroxyisobutyrate dehydrogenase)
- HMGCR (3-hydroxy-3-methylglutaryl-CoA reductase)
- HPGD (hydroxyprostaglandin dehydrogenase 15-(NAD))
- HSD11B1A (hydroxysteroid 11-beta dehydrogenase 1A)
- HSD11B1B (hydroxysteroid 11-beta dehydrogenase 1B)
- HSD11B1L (hydroxysteroid 11-beta dehydrogenase 1 like)
- HSD11B2 (hydroxysteroid 11-beta dehydrogenase 2)
- HSD17B1 (hydroxysteroid 17-beta dehydrogenase 1)
- HSD17B10 (hydroxysteroid (17-beta) dehydrogenase 10)
- HSD17B11 (hydroxysteroid 17-beta dehydrogenase 11)
- HSD17B13 (hydroxysteroid 17-beta dehydrogenase 13)
- HSD17B2 (hydroxysteroid 17-beta dehydrogenase 2)
- HSD17B4 (hydroxysteroid 17-beta dehydrogenase 4)
- HSD17B7 (hydroxysteroid 17-beta dehydrogenase 7)
- HSD3B1 (hydroxy-delta-5-steroid dehydrogenase, 3 beta- and steroid delta-isomerase 1)
- HSD3B7L (hydroxy-delta-5-steroid dehydrogenase, 3 beta- and steroid delta-isomerase 7 like)
- IDH1 (isocitrate dehydrogenase (NADP(+)) 1, cytosolic)
- IDH2 (isocitrate dehydrogenase (NADP(+)) 2, mitochondrial)
- IDH3A (isocitrate dehydrogenase 3 (NAD(+)) alpha)
- IDH3B (isocitrate dehydrogenase 3 (NAD(+)) beta)
- IMPDH2 (inosine monophosphate dehydrogenase 2)
- KCNAB1 (potassium voltage-gated channel subfamily A member regulatory beta subunit 1)
- KCNAB2 (potassium voltage-gated channel subfamily A regulatory beta subunit 2)
- KDSR (3-ketodihydrosphingosine reductase)
- LDHA (lactate dehydrogenase A)
- LDHB (lactate dehydrogenase B)
- LDHD (lactate dehydrogenase D)
- LOC100859726 (retinol dehydrogenase 7-like)
- LOC121106449 (dehydrogenase/reductase SDR family member 9-like)
- LOC121106941 (estradiol 17-beta-dehydrogenase 8-like)
- LOC121106957 (estradiol 17-beta-dehydrogenase 8-like)
- LOC121108229 (NAD-dependent malic enzyme, mitochondrial-like)
- LOC418170 (aldo-keto reductase family 1 member B10-like)
- LOC420807 (uncharacterized LOC420807)
- LOC420808 (probable 2-ketogluconate reductase-like)
- LOC427595 (uncharacterized LOC427595)
- LOC770996 (L-gulonolactone oxidase-like)
- MDH1 (malate dehydrogenase 1)
- MDH1B (malate dehydrogenase 1B)
- MDH2 (malate dehydrogenase 2)
- ME1 (malic enzyme 1)
- ME3 (malic enzyme 3)
- NSDHL (NAD(P) dependent steroid dehydrogenase-like)
- PGD (phosphogluconate dehydrogenase)
- PHGDH (phosphoglycerate dehydrogenase)
- RDH10 (retinol dehydrogenase 10 (all-trans))
- RDH11 (retinol dehydrogenase 11 (all-trans/9-cis/11-cis))
- RDH14 (retinol dehydrogenase 14 (all-trans/9-cis/11-cis))
- RDH16 (retinol dehydrogenase 16 (all-trans))
- RDH8 (retinol dehydrogenase 8)
- RDH8L2 (retinol dehydrogenase 8 like 2)
- SDR16C5 (short chain dehydrogenase/reductase family 16C, member 5)
- SDR16C6 (short chain dehydrogenase/reductase family 16C member 6)
- SDR42E1 (short chain dehydrogenase/reductase family 42E, member 1)
- SDR42E2 (short chain dehydrogenase/reductase family 42E, member 2)
- SDR42E2B (short chain dehydrogenase/reductase family 42E, member 2B)
- SORD (sorbitol dehydrogenase)
- SPR (sepiapterin reductase (7,8-dihydrobiopterin:NADP+ oxidoreductase))
- SRD5A2 (steroid 5 alpha-reductase 2)
- TDH (L-threonine dehydrogenase (pseudogene))
- UEVLD (UEV and lactate/malate dehyrogenase domains)
- UGDH (UDP-glucose 6-dehydrogenase)
